PD231053
Homo sapiens, Probes & Drugs

Targets (11):
- SMN1 (survival of motor neuron 1, telomeric): biochemical pActivity 4.95
- ALDH1A1 (aldehyde dehydrogenase 1 family member A1): biochemical pActivity 4.5
- NPC1 (NPC intracellular cholesterol transporter 1): biochemical pActivity 5.55
- TDP1 (tyrosyl-DNA phosphodiesterase 1): biochemical pActivity 4.75
- RORC (RAR related orphan receptor C): biochemical pActivity 5.3
- PHKA2 (phosphorylase kinase regulatory subunit alpha 2): biochemical pActivity 4.6
- HPGD (15-hydroxyprostaglandin dehydrogenase): biochemical pActivity 4.65
- NPSR1 (neuropeptide S receptor 1): biochemical pActivity 8.4
- AMPC: biochemical pActivity 4.45
- RAB9A (RAB9A, member RAS oncogene family): biochemical pActivity 5.45
- MAPT (microtubule associated protein tau): biochemical pActivity 4.55
